Transcription factor: EGFR (epidermal growth factor receptor)
Species: Homo sapiens
Database: TFLink, small- and large-scale evidence

Targets (24):
ABCA7, ACTB, ACTG1, C11orf98, C12orf57, CSKMT, DUSP5, DVL2, EEF1A1, H2BC18, H2BC5, HOOK2, ILF2, JUNB, MAT2A, NR4A1, PKM, RHOB, SCRIB, SEMA4B, SFN, TATDN3, VMP1, ZNFX1
